Organism: Homo sapiens
Source: Rat Genome Database disease ontology annotations
Evidence codes: EXP inferred from experiment; IAGP association of genotype and phenotype

Genes annotated directly (110):
- ABCA4 (ATP binding cassette subfamily A member 4): IAGP from ClinVar; IAGP from ClinVar PMID:10958761; IAGP from ClinVar PMID:10958763; 1 more
- ABCC6 (ATP binding cassette subfamily C member 6): IAGP from ClinVar PMID:16086317; IAGP from ClinVar PMID:16410789; IAGP from ClinVar PMID:25741868
- ACBD5 (acyl-CoA binding domain containing 5): IAGP from ClinVar PMID:23105016
- ADAR (adenosine deaminase RNA specific): IAGP from ClinVar PMID:25741868
- ADGRG1 (adhesion G protein-coupled receptor G1): IAGP from ClinVar PMID:18414213
- AFG3L2 (AFG3 like matrix AAA peptidase subunit 2): IAGP from ClinVar PMID:25741868
- AIPL1 (AIP like 1 HSP90 co-chaperone): IAGP from ClinVar PMID:10615133
- ALG1 (ALG1 chitobiosyldiphosphodolichol beta-mannosyltransferase): IAGP from ClinVar PMID:17576681
- ALMS1 (ALMS1 centrosome and basal body associated protein): IAGP from ClinVar PMID:11941370; IAGP from ClinVar PMID:17594715
- ANKRD11 (ankyrin repeat domain 11): IAGP from ClinVar; IAGP from ClinVar PMID:25741868
- ARID1A (AT-rich interaction domain 1A): IAGP from ClinVar PMID:25741868
- ARMC9 (armadillo repeat containing 9): IAGP from ClinVar PMID:17576681
- ATXN7 (ataxin 7): EXP from CTD PMID:25664129
- BEST1 (bestrophin 1): IAGP from ClinVar PMID:10737974
- CACNA1E (calcium voltage-gated channel subunit alpha1 E): IAGP from ClinVar PMID:17660294; IAGP from ClinVar PMID:25741868
- CACNA1F (calcium voltage-gated channel subunit alpha1 F): IAGP from ClinVar PMID:11281458
- CBS (cystathionine beta-synthase): IAGP from ClinVar PMID:10338090
- CDH23 (cadherin related 23): IAGP from ClinVar PMID:21940737; IAGP from ClinVar PMID:28492532
- CEP290 (centrosomal protein 290): IAGP from ClinVar PMID:16909394; IAGP from ClinVar PMID:25741868
- CIT (citron rho-interacting serine/threonine kinase): IAGP from ClinVar PMID:25741868
- CLCN2 (chloride voltage-gated channel 2): IAGP from ClinVar PMID:25741868
- CLN3 (CLN3 lysosomal/endosomal transmembrane protein, battenin): EXP from CTD PMID:24804307
- CLN5 (CLN5 lysosomal BMP synthase): EXP from CTD PMID:24804307
- CLN6 (CLN6 transmembrane ER protein): EXP from CTD PMID:23789114
- CLTC (clathrin heavy chain): IAGP from ClinVar PMID:25741868
- CNTNAP1 (contactin associated protein 1): IAGP from ClinVar PMID:25741868
- COL4A1 (collagen type IV alpha 1 chain): IAGP from ClinVar PMID:25741868; IAGP from ClinVar PMID:29801666
- COL4A4 (collagen type IV alpha 4 chain): IAGP from ClinVar PMID:25741868
- COL9A3 (collagen type IX alpha 3 chain): IAGP from ClinVar PMID:28492532
- CRB1 (crumbs cell polarity complex component 1): IAGP from ClinVar PMID:15459956
- CTCF (CCCTC-binding factor): IAGP from ClinVar; IAGP from ClinVar PMID:25741868
- CTSA (cathepsin A): IAGP from ClinVar PMID:25741868
- CYP27A1 (cytochrome P450 family 27 subfamily A member 1): IAGP from ClinVar PMID:17697869
- DEPDC5 (DEP domain containing 5, GATOR1 subcomplex subunit): IAGP from ClinVar PMID:23542697
- DOCK7 (dedicator of cytokinesis 7): IAGP from ClinVar PMID:25741868
- ECHS1 (enoyl-CoA hydratase, short chain 1): IAGP from ClinVar PMID:25741868
- EP300 (EP300 lysine acetyltransferase): IAGP from ClinVar PMID:25741868
- ERCC6 (ERCC excision repair 6, chromatin remodeling factor): IAGP from ClinVar PMID:19894250
- EYS (EGF-like photoreceptor maintenance factor): IAGP from ClinVar PMID:25741868
- FBN1 (fibrillin 1): IAGP from ClinVar PMID:17657824
- FGFR2 (fibroblast growth factor receptor 2): IAGP from ClinVar PMID:10076886
- FMO3 (flavin containing dimethylaniline monoxygenase 3): IAGP from ClinVar PMID:35853340
- GABRB2 (gamma-aminobutyric acid type A receptor subunit beta2): IAGP from ClinVar PMID:25741868
- GCK (glucokinase): IAGP from ClinVar PMID:19884385
- GLS (glutaminase): IAGP from ClinVar PMID:25741868
- GRIN1 (glutamate ionotropic receptor NMDA type subunit 1): IAGP from ClinVar PMID:25741868
- HEXA (hexosaminidase subunit alpha): IAGP from ClinVar PMID:23852624
- HUWE1 (HECT, UBA and WWE domain containing E3 ubiquitin protein ligase 1): IAGP from ClinVar PMID:25741868
- INPP5E (inositol polyphosphate-5-phosphatase E): IAGP from ClinVar PMID:23034536
- INPP5K (inositol polyphosphate-5-phosphatase K): IAGP from ClinVar PMID:25741868
- ITPR1 (inositol 1,4,5-trisphosphate receptor type 1): IAGP from ClinVar PMID:10664581; IAGP from ClinVar PMID:25741868
- KCNJ11 (potassium inwardly rectifying channel subfamily J member 11): IAGP from ClinVar PMID:25741868
- KCNV2 (potassium voltage-gated channel modifier subfamily V member 2): IAGP from ClinVar PMID:25741868
- KIF1A (kinesin family member 1A): IAGP from ClinVar PMID:25741868
- LETM1 (leucine zipper and EF-hand containing transmembrane protein 1): IAGP from ClinVar; IAGP from ClinVar PMID:25741868
- LRP2 (LDL receptor related protein 2): IAGP from ClinVar PMID:24406863
- MAGEL2 (MAGE family member L2): IAGP from ClinVar PMID:25473036
- MBD5 (methyl-CpG binding domain protein 5): IAGP from ClinVar PMID:25741868
- MT-TS2 (mitochondrially encoded tRNA serine 2 (AGU/C)): IAGP from ClinVar PMID:25741868
- MTHFR (methylenetetrahydrofolate reductase): IAGP from ClinVar; IAGP from ClinVar PMID:25741868
- MYCN (MYCN proto-oncogene, bHLH transcription factor): IAGP from ClinVar PMID:25741868
- MYO7A (myosin VIIA): IAGP from ClinVar PMID:18181211; IAGP from ClinVar PMID:22135276; IAGP from ClinVar PMID:25404053
- NBAS (NBAS subunit of NRZ tethering complex): IAGP from ClinVar PMID:25741868
- NF2 (NF2, moesin-ezrin-radixin like (MERLIN) tumor suppressor): IAGP from ClinVar PMID:25741868
- NIPBL (NIPBL cohesin loading factor): IAGP from ClinVar PMID:15146186; IAGP from ClinVar PMID:25741868
- NMNAT1 (nicotinamide nucleotide adenylyltransferase 1): IAGP from ClinVar PMID:24940029
- OCA2 (OCA2 melanosomal transmembrane protein): IAGP from ClinVar; IAGP from ClinVar PMID:23010199
- OGT (O-linked N-acetylglucosamine (GlcNAc) transferase): IAGP from ClinVar PMID:25741868
- OPA1 (OPA1 mitochondrial dynamin like GTPase): IAGP from ClinVar; IAGP from ClinVar PMID:17722006
- OPN1LW (opsin 1, long wave sensitive): IAGP from ClinVar PMID:25741868
- PCGF2 (polycomb group ring finger 2): IAGP from ClinVar PMID:25533962
- PEX6 (peroxisomal biogenesis factor 6): IAGP from ClinVar PMID:15542397
- PIGN (phosphatidylinositol glycan anchor biosynthesis class N): IAGP from ClinVar PMID:24253414
- PMM2 (phosphomannomutase 2): IAGP from ClinVar PMID:10386614; IAGP from ClinVar PMID:28492532
- PPT1 (palmitoyl-protein thioesterase 1): EXP from CTD PMID:24804307
- PRPH2 (peripherin 2): IAGP from ClinVar PMID:16024869
- PTCH1 (patched 1): IAGP from ClinVar PMID:16301862
- PUS7 (pseudouridine synthase 7): IAGP from ClinVar PMID:25741868
- RBP4 (retinol binding protein 4): IAGP PMID:9888420
- RECQL4 (RecQ like helicase 4): IAGP from ClinVar PMID:12734318
- ROGDI (rogdi atypical leucine zipper): IAGP from ClinVar PMID:22424600
- RPGR (retinitis pigmentosa GTPase regulator): IAGP from ClinVar PMID:10932196
- RTN4IP1 (reticulon 4 interacting protein 1): IAGP from ClinVar PMID:25741868; IAGP from ClinVar PMID:28492532
- RYR1 (ryanodine receptor 1): IAGP from ClinVar PMID:25741868
- SARM1 (sterile alpha and TIR motif containing 1): EXP from CTD PMID:35163535
- SCN3A (sodium voltage-gated channel alpha subunit 3): IAGP from ClinVar PMID:25741868
- SLC12A6 (solute carrier family 12 member 6): IAGP from ClinVar PMID:25741868
- SLC25A46 (solute carrier family 25 member 46): IAGP from ClinVar PMID:25741868
- SNW1 (SNW domain containing 1): IAGP from ClinVar PMID:25741868
- SON (SON DNA and RNA binding protein): IAGP from ClinVar PMID:25741868
- SOS1 (SOS Ras/Rac guanine nucleotide exchange factor 1): IAGP from ClinVar PMID:17143285
- SPG7 (SPG7 matrix AAA peptidase subunit, paraplegin): IAGP from ClinVar PMID:16534102
- SPOP (speckle type BTB/POZ protein): IAGP from ClinVar PMID:25741868
- SPRED1 (sprouty related EVH1 domain containing 1): IAGP from ClinVar PMID:19920235
- SRD5A3 (steroid 5 alpha-reductase 3): IAGP from ClinVar PMID:21937992
- STUB1 (STIP1 homology and U-box containing protein 1): IAGP from ClinVar PMID:24719489
- TACSTD2 (tumor associated calcium signal transducer 2): IAGP from ClinVar PMID:17167402
- TBC1D24 (TBC1 domain family member 24): IAGP from ClinVar PMID:23526554
- TMEM208 (transmembrane protein 208): IAGP from ClinVar PMID:25741868
- TMEM67 (transmembrane protein 67): IAGP from ClinVar PMID:19466712
- TRIO (trio Rho guanine nucleotide exchange factor): IAGP from ClinVar; IAGP from ClinVar PMID:25741868
- TRRAP (transformation/transcription domain associated protein): IAGP from ClinVar PMID:28492532
- TSEN2 (tRNA splicing endonuclease subunit 2): EXP from CTD PMID:18711368
- TSEN34 (tRNA splicing endonuclease subunit 34): EXP from CTD PMID:18711368
- TSEN54 (tRNA splicing endonuclease subunit 54): EXP from CTD PMID:18711368
- TTPA (alpha tocopherol transfer protein): EXP from CTD PMID:10896705
- TUBB4B (tubulin beta 4B class IVb): IAGP from ClinVar PMID:25741868
- UNC80 (unc-80 subunit of NALCN channel complex): IAGP from ClinVar PMID:28492532
- USH1C (USH1 protein network component harmonin): IAGP from ClinVar PMID:10973247
- VPS4A (vacuolar protein sorting 4 homolog A): IAGP from ClinVar PMID:25741868

Genes annotated directly: IAGP from ClinVar (14):
CACNA1A, GNB1, CIC, AFF2, NAA30, CSDE1, JAG1, PIGG, MT-ND3, NR2E3, SPTBN4, MTOR, USH2A, FITM2

Further genes annotated to more specific terms (194):
CNKSR1, LOC129932535, PDE6H, NYX, CHM, FGFRL1, NPTN, GNB3, ARHGEF10L, AHDC1, OPN1SW, TBCK, MYO15A, RNASEH1, GPR179, ARNT2, GMPPB, ZC4H2, CEP78, VEGFA, TIMM8A, MT-ND6, PPARGC1A, CYP4V2, GRM6,
GUCY2D, NADK2, ATF6, GNAT2, FDXR, KCNA1, COL2A1, GNAS, CNGB3, NDUFAF8, NEB, TANC2, PSMD12, CYP1B1, BRAF, MARK3, CTBP1, SRCAP, SCN8A, ADA2, ESPN, HARS1, HCN1, ALX4, RDH5,
OPN1MW, C10orf105, KIAA0586, MBTPS2, NLGN4X, UHMK1, SLC1A1, MT-ND4, GJB2, PITX2, PGAP1, LOC126806529, NRL, CACNA1B, MT-CO1, IFT140, BDNF, PDE6B, TULP1, TYR, EFEMP1, ZFP30, NLRP9, LCA5, TRPV3,
PDZD7, POLG, PDE6C, LOC129932532, FGD1, LRIT3, ADCY5, KCTD19, MMP1, GRIA3, RLBP1, ERBB4, MC1R, IFT57, TFAP2A, TICAM1, NRG1, ERBB2, LOC129932544, CABP4, PROM1, LRBA, WDR19, PTPN11, PPP2R5D,
ATP6V1B1, CDK13, SLC35A2, OTOA, DOHH, FZD4, USH2A-AS1, VSX2, CIB2, CNGA3, SLC4A7, CEP250, DCAF6, AQP4, FOXP1, SLC25A16, MTFMT, PMPCA, PCDH15, SAG, GRK1, WFS1, TTN, DLG4, CACNA1C,
TAF1, FLVCR1, CREBBP, PPP1R15A, HDAC6, RHO, TAFAZZIN, PRPS1, DIAPH1, LOC132088651, GALC, MT-ND1, GJA8, PUF60, SLC7A14, CUL4B, WHRN, SOX5, ADGRV1, LOC132088660, AMBN, KCNQ2, RIMS2, IDUA, POLR3B,
USH1G, LOC132088654, LOC132088648, GNAT1, RPE65, LOC129932519, PMPCB, ARSG, KMT2A, ACP6, DGKQ, HIVEP2, ZNF236, TUBB2B, MORC2, SURF1, KIF11, SREBF1, ERBB3, ARID1B, ZFHX4, KCNC3, EMC1, TSPAN12, ELOVL4,
DYRK1A, NDP, CRX, CACNA1S, CCT3, TRPM1, VWF, CISD2, ATP6V1A, SLC24A1, PSAP, AMOT, SREBF2, CLRN1, MRPS34, NFASC, NHS, ATIC, GRID2

Disease: Vision Disorders
Visual impairments limiting one or more of the basic functions of the eye: visual acuity, dark adaptation, color vision, or peripheral vision. These may result from EYE DISEASES; OPTIC NERVE DISEASES; VISUAL PATHWAY diseases; OCCIPITAL LOBE diseases; OCULAR MOTILITY DISORDERS; and other conditions (From Newell, Ophthalmology: Principles and Concepts, 7th ed, p132).
Identifier: DOID:9000343
Synonyms: Day Blindness; Hemeralopia; hemeralopias; Macropsia; macropsias; Metamorphopsia
Parent terms: is a sensory system disease; is a eye disease
Child terms with annotated genes: visual impairment and progressive phthisis bulbi (1); cerebellar atrophy, visual impairment, and psychomotor retardation (1); enhanced S-cone syndrome (3); amblyopia (49); blindness (109); night blindness (34); Photophobia (22); Diplopia (15); Neurodevelopmental Disorder with Microcephaly, Cerebral Atrophy, and Visual Impairment (1); Cerebral Visual Impairment and Intellectual Disability (15); Hemianopsia (3); NEURODEVELOPMENTAL DISORDER WITH SPEECH OR VISUAL IMPAIRMENT AND BRAIN HYPOMYELINATION (1); scotoma (6)
